mitochondrial DNA depletion syndrome
Drosophila melanogaster, Alliance of Genome Resources disease annotations

A mitochondrial metabolism disease that is characterized by significant reduction in mitochondrial DNA in affected tissues, resulting in impaired mtDNA-encoded protein synthesis and energy production in the affected tissues and organs.

Identifier: DOID:0070329
Synonyms: mitochondrial DNA depletion syndromes; mtDNA depletion syndrome
Parent terms: is a mitochondrial metabolism disease
Child terms with annotated genes: mitochondrial DNA depletion syndrome-21 (1); mitochondrial DNA depletion syndrome 16 (1); mitochondrial DNA depletion syndrome 16B (1); mitochondrial DNA depletion syndrome 17 (1); mitochondrial DNA depletion syndrome 18 (2); mitochondrial DNA depletion syndrome 19 (5); mitochondrial DNA depletion syndrome 20 (1); mitochondrial myopathy and ataxia (1); mitochondrial DNA depletion syndrome 3 (8); Alpers-Huttenlocher syndrome (6); mitochondrial DNA depletion syndrome 5 (1); mitochondrial DNA depletion syndrome 6 (8); mitochondrial DNA depletion syndrome 9 (2); mitochondrial DNA depletion syndrome 12a (2); mitochondrial DNA depletion syndrome 13 (1); Sengers syndrome (4); mitochondrial DNA depletion syndrome 12b (2); mitochondrial DNA depletion syndrome 14 (1); mitochondrial DNA depletion syndrome 15 (1); Mitochondrial DNA Depletion Syndrome, MNGIE Type (3); Mitochondrial DNA Depletion Syndrome, Myopathic Form (1); Mitochondrial DNA Depletion Syndrome, Hepatocerebral Form, Autosomal Recessive (1)
Evidence codes: IEA electronic annotation

Associated genes (7):
- Dic1 (Dicarboxylate carrier 1): implicated via orthology, IEA based on DIC1 (Sce)
- Dic3 (Dicarboxylate carrier 3): implicated via orthology, IEA based on DIC1 (Sce)
- mtDNA-helicase (mitochondrial DNA helicase): implicated via orthology, IEA based on Twnk (Mmu)
- CG6893 (uncharacterized protein): implicated via orthology, IEA based on DIC1 (Sce)
- Dic4 (Dicarboxylate carrier 4): implicated via orthology, IEA based on DIC1 (Sce)
- Mpv17 (Mitochondrial inner membrane protein MPV17): implicated, CEA (Mpv17<KO>) PMID:37810222 | implicated via orthology, IEA based on mpv17 (Dre)
- Dic2 (Dicarboxylate carrier 2): implicated via orthology, IEA based on DIC1 (Sce)

Further genes annotated to more specific terms (32):
CG5906, CG32262, Eglp1, Scsalpha2, Opa1, CG1662, CG5254, Fbxl4, CG11811, Mulk, CG12355, Eglp2, Ant2, Mrm2, dnk, sesB, mst, CG14777, bib, ScsbetaA, RnrS, DNAlig3, plh, PolG2, Drip,
Eglp4, TFAM, CG14270, Scsalpha1, PolG1, CG9582, CG14778
